methylmalonic acidemia cblA type
Homo sapiens, Alliance of Genome Resources disease annotations

A methylmalonic acidemia characterized by autosomal recessive inheritance, defects in the synthesis of AdoCbl, vitamin B12 therapy responsiveness and that has material basis in homozygous or compound heterozygous mutation in the MMAA gene on chromosome 4q31.

Identifier: DOID:0060742
Synonyms: cblA methylmalonic acidemia; cobalamin A disease; MACA; methylmalonic acidemia cb1A type; methylmalonic acidemia due to methylmalonyl-CoA mutase deficiency; methylmalonic aciduria (cobalamin deficiency) cblA type
Parent terms: is a methylmalonic acidemia
Evidence codes: IAGP association of genotype and phenotype

Associated genes (1):
- MMAA (metabolism of cobalamin associated A): implicated, IAGP
